resistance to chemicals: decreased (fluconazole)
Nakaseomyces glabratus CBS 138, Candida Genome Database phenotype annotations

Parent terms: is a resistance to chemicals: decreased

Genes whose perturbation gives this phenotype (86):
- ADA2 (chromatin-binding transcription regulator ADA2): null, haploid, classical genetics PMID:29535147; null, homozygous diploid, classical genetics PMID:29311082
- ADA3: repressible, haploid, classical genetics PMID:39028831
- ARG81 (Arg81p): null, haploid, classical genetics PMID:24657903
- ARO80 (Aro80p): null, haploid, classical genetics PMID:24657903
- BEM2 (GTPase-activating protein BEM2): unspecified, haploid, classical genetics PMID:21832071
- BNR1 (formin BNR1): unspecified, haploid, classical genetics PMID:21832071
- BRE2 (Bre2p): null, haploid, classical genetics PMID:35471041
- CCH1 (calcium channel protein CCH1): unspecified, haploid, classical genetics PMID:15105111
- CDC34 (SCF E2 ubiquitin-protein ligase catalytic subunit CDC34): unspecified, haploid, classical genetics PMID:15105111
- CDC53 (cullin CDC53): unspecified, haploid, classical genetics PMID:15105111
- CDR1 (pleiotropic drug resistance family ABC transporter): null, haploid, classical genetics PMID:10543759; null, haploid, classical genetics PMID:21131438; null, haploid, classical genetics PMID:30038038; 3 more
- CIN5: null, haploid, classical genetics PMID:37358297; null, haploid, systematic mutation set PMID:37358297
- CNA1: null, haploid, classical genetics PMID:39863615; null, haploid, classical genetics PMID:22690377; null, haploid, classical genetics PMID:37943042
- CNB1 (calcineurin regulatory subunit B): null, haploid, classical genetics PMID:39863615; null, haploid, classical genetics PMID:37943042; null, haploid, classical genetics PMID:22690377
- CWH41 (mannosyl-oligosaccharide glucosidase): null, haploid, large-scale survey PMID:24945925
- CYB5 (Cyb5p): null, haploid, systematic mutation set PMID:37358297; null, haploid, classical genetics, mutation in a resistant strain reduces tolerance PMID:41891695
- DAL81 (Dal81p): null, haploid, classical genetics PMID:24657903
- DAP1 (Dap1p): null, haploid, systematic mutation set PMID:32819971; null, haploid, classical genetics PMID:23496820; null, haploid, systematic mutation set PMID:37358297
- DDE1 (Dde1p): null, haploid, systematic mutation set PMID:37358297; null, haploid, systematic mutation set PMID:32819971
- ECM7 (Ecm7p): unspecified, haploid, classical genetics PMID:15105111
- EPA3 (EPA3): null, haploid, classical genetics PMID:30348666
- ERG3 (C-5 sterol desaturase): null, haploid, classical genetics PMID:36108742
- ERG4 (delta(24(24(1)))-sterol reductase): null, haploid, classical genetics PMID:36108742; unspecified, haploid, classical genetics PMID:21832071
- ERG5 (C-22 sterol desaturase): null, haploid, classical genetics PMID:37929964
- FPK1 (serine/threonine protein kinase FPK1): unspecified, haploid, classical genetics, Tn insertion at aa 107 PMID:15105111
- GAL11A (GAL11A): null, haploid, classical genetics PMID:21131438; null, haploid, classical genetics PMID:39555934
- GAS1: null, haploid, classical genetics PMID:26512119
- GCN5 (histone acetyltransferase GCN5): null, haploid, classical genetics PMID:35658596
- GVI51_F02255 (uncharacterized protein): null, haploid, classical genetics PMID:24657903
- GVI51_G09603 (uncharacterized protein): null, haploid, classical genetics PMID:24657903
- GVI51_J07007 (Zn(II)2Cys6 transcription factor): null, haploid, classical genetics PMID:24657903
- HAP1A: null, haploid, classical genetics PMID:24657903; null, haploid, large-scale survey PMID:24945925; null, haploid, classical genetics PMID:35050001
- HAP1B: null, haploid, classical genetics PMID:39440948; null, haploid, classical genetics PMID:24657903
- HTA2 (histone H2A): null, haploid, classical genetics PMID:36448018
- INP53 (INP53): unspecified, haploid, classical genetics PMID:15105111
- KGD1 (alpha-ketoglutarate dehydrogenase KGD1): null, haploid, systematic mutation set PMID:37358297
- KGD2 (dihydrolipoyl transsuccinylase): null, haploid, systematic mutation set PMID:37358297
- KTR2 (mannosyltransferase KTR2): null, haploid, large-scale survey PMID:24945925
- KTR6 (putative mannosyltransferase): null, haploid, large-scale survey PMID:24945925
- LSC2 (succinate--CoA ligase (GDP-forming) subunit beta): null, haploid, systematic mutation set PMID:37358297
- LYS14 (Lys14p): null, haploid, classical genetics PMID:24657903
- MED2 (Med2p): null, homozygous diploid, classical genetics PMID:25070095; unspecified, haploid, classical genetics PMID:21832071
- MID1 (Mid1p): unspecified, haploid, classical genetics PMID:15105111
- MID2 (Mid2p): null, haploid, systematic mutation set PMID:37358297
- MNN4 (Mnn4p): null, haploid, classical genetics PMID:36448018
- NUT1 (Nut1p): unspecified, haploid, classical genetics PMID:15105111
- PAN1 (actin cytoskeleton-regulatory complex protein PAN1): unspecified, haploid, classical genetics PMID:21832071
- PDR1 (drug-responsive transcription factor PDR1): null, haploid, classical genetics PMID:39555934; null, haploid, classical genetics PMID:42429439; null, haploid, systematic mutation set PMID:32819971; 4 more
- PDR16 (phosphatidylinositol transporter): null, haploid, classical genetics PMID:23939632; unspecified, haploid, classical genetics PMID:15105111; null, haploid, systematic mutation set PMID:32819971
- PDR17 (phosphatidylinositol transporter): null, haploid, systematic mutation set PMID:32819971
- PGD1 (PGD1): unspecified, haploid, classical genetics PMID:21832071
- POM152 (Pom152p): unspecified, haploid, classical genetics PMID:15105111
- PUT3 (Put3p): null, haploid, classical genetics PMID:24657903
- QCR8 (ubiquinol--cytochrome-c reductase subunit 8): null, haploid, classical genetics PMID:36448018
- QDR2 (cation transporter): null, haploid, classical genetics PMID:31519064
- RAD53 (serine/threonine/tyrosine protein kinase RAD53): overexpression, haploid, classical genetics, under hypoxia PMID:32890635
- RAD6 (E2 ubiquitin-conjugating protein RAD6): null, haploid, classical genetics PMID:36448018
- RDS2 (gluconeogenesis transcription factor RDS2): null, haploid, classical genetics PMID:24657903
- RGR1 (Rgr1p): unspecified, haploid, classical genetics PMID:15105111
- RIM15 (protein kinase RIM15): null, haploid, systematic mutation set PMID:37358297
- RTG2 (Rtg2p): unspecified, haploid, classical genetics PMID:15105111
- RTT106 (Rtt106p): null, haploid, classical genetics PMID:35413952
- SET1 (histone methyltransferase SET1): null, haploid, classical genetics PMID:36108742; null, haploid, classical genetics PMID:35471041
- SLT2 (mitogen-activated serine/threonine-protein kinase SLT2): null, haploid, large-scale survey PMID:24945925; unspecified, haploid, classical genetics PMID:21832071
- SNF2 (SWI/SNF catalytic subunit SNF2): repressible, haploid, classical genetics PMID:39028831; null, haploid, classical genetics PMID:35413952
- SNQ2 (pleiotropic drug resistance family ABC transporter): null, haploid, classical genetics PMID:18312269
- SPP1 (Spp1p): null, haploid, classical genetics PMID:35471041
- SPT20 (Spt20p): unspecified, haploid, classical genetics PMID:15105111
- SPT7 (SAGA histone acetyltransferase complex subunit SPT7): repressible, haploid, classical genetics PMID:39028831
- SRB8 (Srb8p): unspecified, haploid, classical genetics PMID:15105111
- SSD1 (mRNA-binding translational repressor SSD1): null, haploid, large-scale survey PMID:24945925
- STB5 (Stb5p): null, homozygous diploid, classical genetics, in pdr1 mutant background PMID:23229483; null, haploid, classical genetics PMID:24657903
- STV1 (H(+)-transporting V0 sector ATPase subunit a): null, haploid, systematic mutation set PMID:32819971; unspecified, haploid, classical genetics PMID:15105111
- SUT2 (Sut2p): null, haploid, classical genetics PMID:24657903
- SWD1 (COMPASS subunit protein SWD1): null, haploid, classical genetics PMID:35471041
- TOG1: null, haploid, classical genetics PMID:24657903
- TPO1_1: null, haploid, classical genetics PMID:26512119
- TPO1_2 (MFS transporter): null, haploid, classical genetics PMID:26512119
- TPS2 (trehalose-phosphatase TPS2): null, haploid, classical genetics PMID:39853120
- UPC2A: null, haploid, classical genetics PMID:21199190; null, haploid, classical genetics PMID:24867980; null, haploid, classical genetics PMID:36108742; 4 more
- VMA13 (H(+)-transporting V1 sector ATPase subunit H): unspecified, haploid, classical genetics PMID:15105111
- VPH2 (Vph2p): null, haploid, classical genetics PMID:30673768
- YPK1: null, haploid, classical genetics PMID:42429439
- YPK2 (putative protein kinase YPK2): reduction of function, haploid, classical genetics, shows susceptibilty same as the null mutant PMID:42429439; null, haploid, classical genetics PMID:42429439
- YRR1 (Yrr1p): null, haploid, classical genetics PMID:24657903
- ZCF16: null, haploid, classical genetics PMID:24657903
